# regulation of lipid biosynthetic process

Organism: Caenorhabditis elegans
Source: Gene Ontology annotations
Aspect: biological process
Evidence codes: IMP mutant phenotype

Any process that modulates the frequency, rate or extent of the chemical reactions and pathways resulting in the formation of lipids.

Genes annotated directly (1):
- daf-16 (Forkhead box protein O): involved in, IMP PMID:18762027

Further genes annotated to more specific terms (16):
R11D1.1, rab-10, C45B2.6, dbt-1, adpr-1, fdx-2, mxl-3, cnep-1, bckd-1B, arf-6, ipla-7, nepr-1, rab-8, kin-29, scp-1, cnt-1

Identifier: GO:0046890
Synonyms: regulation of lipid anabolism; regulation of lipid biosynthesis; regulation of lipid formation; regulation of lipid synthesis; regulation of lipogenesis
Parent terms: is a regulation of biosynthetic process; is a regulation of lipid metabolic process
Regulates: regulates lipid biosynthetic process
Child terms with annotated genes: regulation of triglyceride biosynthetic process (2); regulation of fatty acid biosynthetic process (6); positive regulation of lipid biosynthetic process (9); regulation of steroid biosynthetic process (2); negative regulation of lipid biosynthetic process (7); regulation of phospholipid biosynthetic process (4); regulation of sphingolipid biosynthetic process (2)
